Factor: Lhr (Lethal hybrid rescue)
Species: Drosophila melanogaster
Database: GTRD 18.06
Method: at least one ChIP-seq meta-cluster of the factor in the promoter, -1000 to +100 bp from the transcription start site

Bound genes (64):
Alg3 AMPdeam asRNA:CR45481 bcd beta-Man Cdk4 CG10232 CG12065 CG13501 CG13560 CG13970 CG2246 CG30428 CG31021 CG31886 CG34355 CG3556 CG3698 CG3918 CG42340 CG44774 CG4927 CG5273 CG5541 CG6428
CG8079 CG9030 cpo CR43158 Eaf eag egl eIF1 eIF2Bbeta goe InR jp l(1)G0320 lncRNA:CR31840 lncRNA:CR42794 lobo Mfe2 mir-4977 mRpL41 nxf4 PolQ prage RpL28 RpL37-1 RpS10b
RpS15 RpS28b SNF4Agamma snoRNA:Or-CD11a snoRNA:Or-CD11b snoRNA:Or-CD11c Sox102F sp3 spirit Sxl Tsp42Ed Tsp42Ee tzn Ugalt
